Organism: Homo sapiens
Source: Harmonizome dataset Pathway Commons Protein-Protein Interactions
Set type: interacting protein
Association: protein-protein associations from low-throughput or high-throughput protein-protein interaction data
Measurement: association by data aggregation

Genes (5):
AGO2, APP, PNMA1, TARDBP, UBC

Set: MSI1
musashi RNA-binding protein 1. This gene encodes a protein containing two conserved tandem RNA recognition motifs. Similar proteins in other species function as RNA-binding proteins and play central roles in posttranscriptional gene regulation. Expression of this gene has been correlated with the grade of the malignancy and proliferative activity in gliomas and melanomas. A pseudogene for this gene is located on chromosome 11q13. [provided by RefSeq, Jul 2008] (NCBI Entrez Gene Database, 4440)
Link: http://www.ncbi.nlm.nih.gov/gene/4440
